# PMC6174659 F1

Organism: Homo sapiens
Source: Enrichr library PFOCR Pathways 2023
Set type: genes read from a pathway figure of a published paper
Resource: https://pfocr.wikipathways.org/

Genes (14):
CSF1, ATM, MDM2, BCL2, BAX, ATF3, MAP4, EGFR, PCNA, GML, GML2, TGFA, IGFBP3, EGF

Study: PMC6174659
